# RFESD

Organism: Homo sapiens
Source: miEAA, miRTarBase mature

microRNAs (7):
- hsa-miR-4476
- hsa-miR-6876-5p
- hsa-miR-7854-3p
- hsa-miR-4257
- hsa-miR-6847-5p
- hsa-miR-5000-5p
- hsa-miR-651-5p
